Organism: Mus musculus
Source: Enrichr library Tabula Muris
Set type: marker genes of a cell type
Resource: https://tabula-muris.ds.czbiohub.org/

Genes (93):
- Abi3bp (ABI family member 3 binding protein)
- Adamts2 (ADAM metallopeptidase with thrombospondin type 1 motif 2)
- Aebp1 (AE binding protein 1)
- Aldh1a1 (aldehyde dehydrogenase family 1, subfamily A1)
- Bgn (biglycan)
- Bicc1 (BicC family RNA binding protein 1)
- C1qtnf7 (C1q and tumor necrosis factor related protein 7)
- Ccdc80 (coiled-coil domain containing 80)
- Cebpd (CCAAT/enhancer binding protein delta)
- Clec3b (C-type lectin domain family 3, member b)
- Col14a1 (collagen, type XIV, alpha 1)
- Col15a1 (collagen, type XV, alpha 1)
- Col1a1 (collagen, type I, alpha 1)
- Col1a2 (collagen, type I, alpha 2)
- Col3a1 (collagen, type III, alpha 1)
- Col6a1 (collagen, type VI, alpha 1)
- Col6a2 (collagen, type VI, alpha 2)
- Cpxm1 (carboxypeptidase X, M14 family member 1)
- Crispld2 (cysteine-rich secretory protein LCCL domain containing 2)
- Cygb (cytoglobin)
- Dcn (decorin)
- Ddr2 (discoidin domain receptor family, member 2)
- Dpep1 (dipeptidase 1)
- Dpt (dermatopontin)
- Ecm1 (extracellular matrix protein 1)
- Eln (elastin)
- Enpp2 (ectonucleotide pyrophosphatase/phosphodiesterase 2)
- Entpd2 (ectonucleoside triphosphate diphosphohydrolase 2)
- Fbln1 (fibulin 1)
- Fbln5 (fibulin 5)
- Fgfr1 (fibroblast growth factor receptor 1)
- Fhl1 (four and a half LIM domains 1)
- Fstl1 (follistatin-like 1)
- Gas1 (growth arrest specific 1)
- Gfpt2 (glutamine fructose-6-phosphate transaminase 2)
- Gpm6b (glycoprotein m6b)
- Gpx3 (glutathione peroxidase 3)
- Gpx8 (glutathione peroxidase 8 (putative))
- Gsn (gelsolin)
- Gstm5 (glutathione S-transferase, mu 5)
- Gstt1 (glutathione S-transferase, theta 1)
- Htra3 (HtrA serine peptidase 3)
- Igf1 (insulin-like growth factor 1)
- Igfbp4 (insulin-like growth factor binding protein 4)
- Islr (immunoglobulin superfamily containing leucine-rich repeat)
- Lama2 (laminin, alpha 2)
- Loxl1 (lysyl oxidase-like 1)
- Lpar1 (lysophosphatidic acid receptor 1)
- Lrp1 (low density lipoprotein receptor-related protein 1)
- Ltbp1 (latent transforming growth factor beta binding protein 1)
- Lum (lumican)
- Matn2 (matrilin 2)
- Mfap4 (microfibrillar-associated protein 4)
- Mfap5 (microfibrillar associated protein 5)
- Mgp (matrix Gla protein)
- Mgst1 (microsomal glutathione S-transferase 1)
- Mmp14 (matrix metallopeptidase 14 (membrane-inserted))
- Mmp2 (matrix metallopeptidase 2)
- Mxra8 (matrix-remodelling associated 8)
- Nupr1 (nuclear protein transcription regulator 1)
- Ogn (osteoglycin)
- Olfml2b (olfactomedin-like 2B)
- Olfml3 (olfactomedin-like 3)
- Pcolce (procollagen C-endopeptidase enhancer protein)
- Pcolce2 (procollagen C-endopeptidase enhancer 2)
- Pcsk6 (proprotein convertase subtilisin/kexin type 6)
- Pdgfra (platelet derived growth factor receptor, alpha polypeptide)
- Pdgfrl (platelet-derived growth factor receptor-like)
- Pdlim2 (PDZ and LIM domain 2)
- Pdpn (podoplanin)
- Pmepa1 (prostate transmembrane protein, androgen induced 1)
- Podn (podocan)
- Prelp (proline arginine-rich end leucine-rich repeat)
- Ptgis (prostaglandin I2 (prostacyclin) synthase)
- Pmp22 (peripheral myelin protein 22)
- Qpct (glutaminyl-peptide cyclotransferase (glutaminyl cyclase))
- Rarres2 (retinoic acid receptor responder (tazarotene induced) 2)
- Rbp1 (retinol binding protein 1, cellular)
- Rcn3 (reticulocalbin 3, EF-hand calcium binding domain)
- Scn7a (sodium channel, voltage-gated, type VII, alpha)
- Sdc2 (syndecan 2)
- Serpinf1 (serine (or cysteine) peptidase inhibitor, clade F, member 1)
- Serping1 (serine (or cysteine) peptidase inhibitor, clade G, member 1)
- Sfrp1 (secreted frizzled-related protein 1)
- Slc1a5 (solute carrier family 1 (neutral amino acid transporter), member 5)
- Smoc2 (SPARC related modular calcium binding 2)
- Sox9 (SRY (sex determining region Y)-box 9)
- Srpx (sushi-repeat-containing protein)
- Sulf1 (sulfatase 1)
- Sulf2 (sulfatase 2)
- Tcf21 (transcription factor 21)
- Tmem45a (transmembrane protein 45a)
- Tnxb (tenascin XB)

Gene set: Fibroblast Heart CL:0000057
